# establishment of chromosome localization (GO:0051303)

Organism: Mus musculus
Source: miEAA, GO Annotations indirect mature

microRNAs (17):
mmu-miR-1195, mmu-miR-1199-5p, mmu-miR-138-5p, mmu-miR-1896, mmu-miR-24-3p, mmu-miR-290a-5p, mmu-miR-292a-5p, mmu-miR-298-5p, mmu-miR-3082-5p, mmu-miR-3089-5p, mmu-miR-3106-5p, mmu-miR-363-5p, mmu-miR-5119, mmu-miR-5135, mmu-miR-546, mmu-miR-706, mmu-miR-709
